glycolipid biosynthetic process (GO:0009247)
Caenorhabditis elegans, WormEnrichr library GO Biological Process AutoRIF

Set type: genes linked to the term through PubMed papers that mention both

Genes (54):
tre-2, hsp-16.2, lec-8, ogt-1, daf-2, manf-1, lec-1, piga-1, alfa-1, skn-1, cyp-25A1, cyp-33C8, maoc-1, ced-9, sir-2.1, pigv-1, gly-14, ugt-63, cyp-13A12, srg-37, tsp-12, gly-13, hyl-2, erm-1, tps-2,
acs-22, daf-7, daf-37, tre-1, gfat-2, oga-1, acs-20, gly-12, ugt-41, acs-7, F46C5.9, daf-22, lon-2, ugt-19, tsp-21, srx-43, tsp-14, acox-1.1, srg-36, ncr-1, ugt-18, daf-16, dhs-28, C36A4.4, sma-6,
gna-2, egl-1, hyl-1, gpn-1
